GO term: negative regulation of autophagosome maturation
Species: Canis lupus familiaris
Database: Gene Ontology annotations
Description: Any process that stops, prevents or reduces the frequency, rate or extent of autophagosome maturation.
Identifier: GO:1901097
Synonyms: down regulation of autophagic vacuole fusion; down regulation of autophagic vacuole maturation; down regulation of autophagosome maturation; down-regulation of autophagic vacuole fusion; down-regulation of autophagic vacuole maturation; down-regulation of autophagosome maturation
Parent terms: is a negative regulation of macroautophagy; is a negative regulation of protein-containing complex disassembly; is a regulation of autophagosome maturation
Regulates: negatively regulates autophagosome maturation
Aspect: biological process
Evidence codes: IBA biological aspect of ancestor; IEA electronic annotation

Genes annotated directly (5):
- TMEM39A (transmembrane protein 39A): involved in, IBA; IEA
- UBQLN4 (ubiquilin 4): involved in, IEA
- CLEC16A (C-type lectin domain containing 16A): involved in, IEA
- PHF23 (PHD finger protein 23): involved in, IBA; IEA
- RUBCN (rubicon autophagy regulator): involved in, IEA
